# CCAAUAC

Organism: Homo sapiens
Source: miEAA, miRBase Seed family mature

microRNAs (1):
hsa-miR-323b-3p
